Gene set: HN
Species: Homo sapiens
Database: Harmonizome dataset Klijn et al., Nat. Biotechnol., 2015 Cell Line Gene Expression Profiles
Description: Oral squamous cell carcinoma cell line. (BRENDA Tissue and Enzyme Source Ontology, BTO_0004589)
Set type: cell line
Association: gene-cell line associations by differential expression of gene across cell lines
Measurement: gene expression by RNA-seq

High expression (897):
URGCP, C1QTNF12, TTLL12, URGCP-MRPS24, SSC4D, MRPS24, POLR2J4, PPIF, DBNL, YKT6, C19orf44, AURKC, RAB11B, AEBP1, KLHL21, PERM1, FXYD5, OGDH, CAB39, SLC35E1, ZNF574, HBEGF, AOC2, DDA1, PLEKHN1,
SIN3B, MMP25, FASTKD4, C1orf159, TAP2, DEDD2, NOL9, CHERP, SH2D3A, AKAP8, COLGALT1, TCHP, TONSL, RBM19, ZDHHC8, NOC2L, RAPSN, MOGS, ATAD3A, DNAJC11, ATAD3B, C11orf16, MAP1S, XAB2, SHANK3,
ATAD3C, PCNX1, THAP3, SLC4A9, M1AP, PUS7L, C1orf74, POLD2, CPTP, ZC3H12A, PPRC1, UBE2D4, PWP1, GPR153, CDH4, CCDC124, INTS11, SH2D5, XPO5, ARTN, ACOT7, CDC45, TGFBR1, TWF1, GTPBP3,
GCDH, ICMT, CORO6, RAB11B-AS1, BID, STAMBP, KREMEN2, CYP27B1, LAMA3, NTN1, MAPK12, RER1, RANGAP1, PLXNA1, PEX10, HAUS8, PPIA, WIZ, PXN-AS1, UBE2J2, TOMM40, MAP2K7, PRICKLE1, CHTF18, NSMF,
MORN3, PICK1, DVL1, ZNF812P, LRRC8E, ZMIZ2, CAPN15, ASXL2, PDCD2L, UPP1, DCAF15, MED26, OAT, ACTA1, SDC4, DDX31, PUSL1, PPAN, CPSF1, POLR1G, AP1B1, ANKRD65, KCNJ14, PLEKHF1, ACTN4,
TOGARAM2, RYR1, ECSIT, PITPNB, BRF2, ERLIN2, AOC3, CHRNB1, LINC01128, SLC36A1, GSK3A, SACK1D, LAMC2, ANO7, MED22, LEMD3, TRMT1, GPR75, FLII, RRP7BP, STK17A, NOL7, NUP214, SLC13A4, PVR,
DMAC2, NOL12, AGRN, LTBP2, ACP7, BICD2, LOC100507419, PLPBP, YDJC, APLN, FOXH1, ZNF335, PKMYT1, SLC31A2, MINDY4, PNO1, LRRC47, PPAN-P2RY11, KAT2A, SOX15, GAS6, DDX54, DGCR8, GFOD1, PPIL2,
ABHD8, KMT2B, MIB2, SLC4A1, NOTCH4, ESS2, TNFAIP3, SBF1, ZC3H7B, SRM, SARS2, RTKN, KLC3, AMZ1, NFS1, MICALL1, PAPPA, MYH9, SPDYE1, CPT1B, PHF5A, GRIK5, COL17A1, CARD10, EIF3G,
KIRREL2, MIR939, ZNF696, KIF3C, ZGLP1, CRELD2, AATF, MTOR, IL27RA, NUDCD3, AFAP1L2, ZNF562, CCM2, ST6GALNAC6, FAM32A, TPCN1, SF3A1, CFAP73, DESI1, PROSER2, CDK11B, SOX7, EPS15L1, KHSRP, C1orf174,
INMT-MINDY4, GUCD1, RAB8A, LINC00999, POLR3A, MAPK11, HPS6, GTF3C2-AS1, LAMB3, PTRH1, FJX1, SYS1-DBNDD2, PRR5-ARHGAP8, PSMD8, CLMB, ZNF598, ZDHHC11, DRD4, DBNDD2, NCAPH2, TCF20, SCD5, HIP1R, CHST6, C19orf47,
INPP5E, TMED4, CIZ1, CNN1, PORCN, NAGS, PISD, SLC25A18, CEP104, SUPT5H, IL17RA, HMOX2, AURKAIP1, CLUH, ZNF875, DDX56, FTCD, BOP1, RBM42, SERHL, SNORD83A, CGAS, BRD4, PDE6G, ZNF526,
TSR3, HIRA, DNMT1, RANBP1, SDF4, SH3BP1, MAD1L1, H2AZ2, PPP1R27, CAVIN4, PLCH2, LOC100131262, SPINT2, MICAL3, TBX6, AFG3L1P, DLK2, STAR, PXN, EXT2, DHX16, LILRB3, MAP7D1, NEURL1, FGF11,
TFAP2A, SNHG15, MICB, PDP1, GAS2L1, NFKBIB, DEF8, MAP3K10, TINAGL1, CLSTN1, DNAJB6, NPHP4, TMEFF1, MIR3940, RILP, UNG, GUSBP2, CC2D1A, PRR5, QSOX2, SNAPC4, HLA-G, MSANTD3-TMEFF1, FBXO27, WDR5,
INO80B, C9orf78, TRIM14, NACC1, SLC25A22, RUNX1, ARHGEF16, CLPP, GPR108, FHOD3, ZNF707, SKI, TRAF3, SERHL2, TRIM39-RPP21, MYBBP1A, TRMT61A, ZNF607, AMOTL1, RANBP3, LOC100506472, YIPF2, ARHGEF1, ABHD16B, NOS3,
MLLT1, LOC100506504, MPP3, DIAPH1, SP2, RRP7A, MCUR1, COL5A3, AXDND1, RABGGTA, TTI1, MSN, MIEF1, RIPOR3, TTC28-AS1, LOC100506469, SSU72, UBE2L3, STAB1, DGKA, MAPK1, RPP21, CDK11A, DCTN1, MT2A,
OPA3, PHLDB2, GPR156, ARK2N, TNFRSF21, MAPKAP1, MAFK, CCDC97, ADCY3, STK32C, NUBP1, EGFR, EIF3K, HARBI1, TIMM29, TFIP11, TMEM151B, LANCL2, NCF2, USE1, TNFSF10, UBIAD1, TOP3B, PDZD7, ITGA6,
WNT10B, THOC5, HDHD5, RPL18A, DMKN, CD83, KCNK6, DHX37, LOC100131373, MED15, SLC39A4, DNAAF3, RAD23A, GLTP, IL32, BCR, JOSD1, TUBGCP6, HAS3, MIR4292, SNORA5B, SMTN, C3, CRAMP1, PES1,
MRPL4, RPS6KA4, TBCB, MICAL2, PIGW, PANK4, IMP4, DGCR2, SCNN1D, TMED1, FBXL12, ALPK3, JPH4, ARVCF, PDE4A, FLJ23867, TBL3, STXBP2, WDR46, CHD5, LIMK2, DUSP7, MGAT1, ASCC2, ZNF462,
CPNE2, ZBED4, LLGL1, GM2A, SLK, ZNF527, CLTB, NDOR1, MCM5, KCNH3, GAPDHS, PKP3, SLC27A1, ZNF408, NADK, TRAF2, UTP4, ANKS6, CCDC134, MYO1B, TNFRSF18, PDCD11, TIMM50, SNORA9, CDIPTOSP,
SLC34A3, ICAM5, NF2, OSR2, TPM4, CCT6A, TXNRD2, MRS2, RING1, IPPK, EDARADD, ZMYND19, PSTPIP2, RBMS2, MAP3K9, SLC37A2, GMEB2, TMEM201, CDH3, APP, GRK3, USP20, GEMIN4, TSSK2, KCNAB3,
CHKB-CPT1B, CCDC88B, ZNF142, UNC13A, AGO1, DCTN1-AS1, STAT3, GCAT, BRAP, ZBTB48, BCS1L, SELENOT, PYCR3, SHKBP1, GUSBP1, JAG2, XRCC1, NUDT3, BMS1, DPF1, TXNDC5, BLOC1S5-TXNDC5, SNORA14B, POMK, DDHD2,
LSR, FBXL18, ZDHHC7, MYH16, BMS1P20, NOL8, PRPF40B, MCIDAS, TRMT2A, ZNRF2P1, CDK12, FARSA, SCO2, SAMD4B, TMEM191A, NOL6, TEAD3, ERCC2, YIF1B, DHRS2, HTRA2, TUBGCP2, MYC, LOC100132272, GART,
GTF3C2, AMT, ADRM1, PROSER2-AS1, KRI1, ZC3H18, PNCK, WRAP73, TBX1, SMYD4, IER3, TRIO, FDX2, ZNF442, SAMD10, EIF4EBP1, MROH6, SPTBN5, SLC52A2, MYO9B, PPP1R16A, RELT, NSUN2, SOD2, ZNF483,
DHX35, STK11IP, SRRD, MUC6, PDZD2, PTGFRN, TAF4, IER2, PRR19, CLTCL1, SURF2, REL, FER1L5, TRIM54, FAM184B, DPH2, TAB1, TRMU, PALS2, RUNDC1, EXOSC10, ARHGEF18, B3GNT4, ASH2L, HMGA1,
ITGA2, RFX2, ESPN, PELP1, EMID1, FCHO1, SNORD83B, NACAD, CRKL, SMIM13, LOC729737, SMYD5, PELO, DENND6B, DNAJB1, KCP, IL12RB2, ZBTB9, MIR1306, CD101, CCDC157, ZNF628, NOLC1, VWA1, GSDME,
UQCC1, HAP1, CCNE1, LOC646626, SNAP29, GGA1, OTULIN, EIF2B1, HAUS5, OSBPL3, PPP6R2, AP1M1, NCBP1, PEX14, SFR1, HPSE, DENR, CTNNAL1, DOCK6, ZNF234, PRKCZ, TGFA, PIP5KL1, POU2F2, BRI3BP,
RIN3, LCOR, PRRC2A, EEF1A1, PKD1L2, LOC100128653, ABCB9, INTS1, CARM1, LOC100132240, MECR, TBX19, MAN1B1, SNORD139, SLC27A4, KIF13A, SLC5A4, SAMD1, DLGAP3, TRIM72, TFCP2L1, ARRDC2, LOC100506596, ERGIC3, TNPO2,
ADAM32, SEMA4F, RPS19BP1, ZHX3, ZNF625-ZNF20, MRPL2, TCP1, GALNT18, PPM1F, TRPV4, ACAP3, NMT1, ACADVL, G3BP1, CACNA1H, ISG15, HECTD3, POP1, LTK, LIAS, PEX26, SPECC1L, HIC2, KCTD12, NEDD4L,
TNC, UFD1, DUOX1, ADAP2, TSC22D2, WDR74, AMER1, MUC4, TEDC2, XRCC6, UCKL1, STIMATE, ZNF558, PDGFB, EGLN2, POMGNT2, SYNE4, SNORA5C, RAB4B-EGLN2, SDC1, BCL6B, CSNK1E, BAG6, CD274, YRDC,
FBXL6, MRPS2, RTL10, PTGES2, S1PR5, SLC45A3, FMNL3, GIPC1, SUSD6, PITPNM2, URI1, TBC1D10A, PURB, IL23A, GNAO1, PALM2AKAP2, TAS2R5, FAAP20, SMURF2, ARFGAP2, NUDT19, BYSL, FEZ1, REXO4, ITCH,
ZGPAT, MIR3618, RRP9, LINC00235, BABAM1, PPP1R3D, SLC29A1, LOC143188, VAMP3, TRABD, PNPLA7, FANCE, CFB, LCK, TIMM44, LRP3, THBS1, ZNRD2, ISCU, LZTS3, IFFO2, PLAUR, LNPEP, CHCHD2, VPS25,
UTP25, NRARP, PPP1R18, ADAM17, TANGO2, PPM1J, PSMD2, CADM4, RGL4, TWNK, JARID2, LOC100134822, BCAR3, RUNDC3A, MRTFA, ELAC2, PARP12, TMEM184B, ZNF844, OPLAH, DCAF4, RPL7L1, RABAC1, NDST1, SERPINF1,
LRIG1, LOC100507033, MPV17L2, DFFA, AUP1, LOC100129046, PDZK1, VAPB, ODF2, TOP1MT, MTRR, STPG3-AS1, CCNQ, NSD3, CEP170B, USP43, ADAM8, PPARA, FOXK1, DNLZ, LOC646214, HDAC10, PAFAH1B3, ZNF30, TRMT61B,
ZSWIM4, ANAPC2, ARMH3, AFAP1L1, MMP14, KCNC4, SEC14L2, ARL4C, CKAP2L, MEGF11, RAVER1, STX10, ANKLE1, MYO19, CRYBB2P1, TMEM147, SCARF2, TUBA4A, TPD52L2, DGKZ, SKIC2, MRPS12, AKT2, GTF2F2, PODXL2,
CAST, TVP23A, CHID1, LSM1, SIRPB2, JAK3, CHRNB2, IRF3, JUNB, CARMIL2, FZD2, FBXW2, STPG3, KIFC3, HERC5, LOC100129924, TBC1D30, P2RX5-TAX1BP3, LCT, ITSN2, SLC25A39, AIF1L, SPOCK2, MOK, ATG9B,
IQCC, DUSP14, TFAP2E, PPIL1, WDR24, NEURL4, ELOF1, SLC35H1, MMRN2, TRIM35, ZNF341, TRABD2A, MCAT, PTPRF, LOC401010, MRPS30, BECN1, NOL10, IL11, TRADD, TRIM8, LIF

Low expression (683):
BBS12, TOB1-AS1, FIP1L1, GDPD1, DRC8, LRRC23, CPLANE2, POLR2B, BPHL, ZNF425, BCDIN3D, C2orf92, ATP5IF1, PMCH, APPBP2, STXBP4, ATP5PD, SUV39H1, BCDIN3D-AS1, TMEM165, HMGCL, TTLL3, EXOC1, ZNF41, CTSD,
PARPBP, PGRMC2, ETFBKMT, SMIM26, FBXW4, SPAG7, C1QTNF3-AMACR, DNAI4, TCAP, RAP1GDS1, CFAP53, ANKRA2, KIAA0825, HSF2, SNX1, AMACR, DNAL4, FBXO36, GOLPH3L, SRD5A3, OSGEPL1, SERINC1, DNAH7, CCDC159, MPDU1,
DYNC2LI1, CRELD1, TENT2, TRAPPC13, IP6K2, IQCE, RWDD1, TBC1D19, SHLD1, IFT27, LOC90784, DNAL1, PPA2, GOLM2, SCYL2, SENP8, TBCA, NDUFC1, CDK5, AK9, HOMEZ, MORN2, AAMDC, IFT38, LOC100506518,
ZRSR2, WAC-AS1, TAS2R20, KIN, ETFRF1, PHYH, PRP4K, HESX1, ZUP1, LOC100129518, PSMA4, SAMD15, GANC, MSRB2, BCAS3, MFSD8, BBOF1, ACBD5, PNRC1, SRP72, TSPYL1, ELMOD2, EXOC2, LOC401052, LINC01011,
ZNF396, GEMIN8, IREB2, PAICS, PIGF, NDUFB1, GAA, DPM3, KRCC1, TMEM135, LRRC20, CRYZL1, ING4, SPATA17, NT5M, SAXO2, LRRC37B, BBS1, TPGS1, LINC01560, TAF9, ZNF438, NDUFB3, SRP14, TTC41P,
AMZ2P1, LOC100506354, PPM1D, CHIC2, LIPT2, UAP1L1, MTHFR, TMEM8B, CRADD, TTC21A, FAM86C2P, ZNF184, DCUN1D4, LOC645513, POU6F1, CCDC7, EFCAB12, CSTPP1, RSRP1, LAMTOR2, BCKDHB, VPS33B, MORF4L1, DZANK1, GNA13,
TMEM53, SNX4, ASF1A, AASDH, TEX14, LOC100129361, SCAND2P, BBS4, ATP7A, DHRSX, SCLT1, TLK2, SPPL2A, CCDC32, CUEDC2, COG1, CRYGS, PSMG4, MORF4L2, LOC100506127, VPS39, CDKL3, TLE5, FARS2, DNAAF8,
PIGP, LRRC37A3, MEF2A, ZC3H6, NT5DC1, LOC100287896, DCAKD, CASP9, HINT3, C12orf57, TRMT1L, TSTD3P, IFT70A, MCM9, DUSP19, ZNF614, TMC3, CAT, IFT70B, TMEM184C, DRAM2, CCNG1, LOC100507437, IFT22, LOC100507283,
PPIE, VCF1, BBS9, SLC30A9, ACTR6, MAGEF1, C11orf71, ATG10, UBAC2-AS1, ZNF436-AS1, CDYL, LYRM9, CDNF, HDAC6, GCOM1, ZCWPW2, KPNA5, TAF12, GJA9, ARL15, HTATSF1P2, SNORA26, USP32, CFP, TSLIG1,
SVIP, MIR3198-2, DANCR, EID1, UBXN6, ETNK1, SNRPB2, PRH1-PRR4, CEP112, TSPYL4, FECH, PTENP1, SYF2, DCAF7, IQCH, IL16, LOC100510710, MICOS10, MBD5, NOA1, SKA2, BBS2, CLUL1, LOC653160, ABHD18,
CAB39L, FIS1, PIN4, PPAT, HPF1, C1QTNF3, NOP10, METAP1D, KYAT3, TMEM67, FUNDC1, OAZ2, MDH1B, ATP5ME, MRPS33, GABPB2, SLC17A5, TIMM8B, SPACDR, VPS11, ARL3, MEIG1, ZFAS1, UFL1, SPTSSA,
UNC45A, EIF3J-DT, LOC100507395, HMGN3, GTF2H2C, LOC100128288, SLC30A5, CLN3, WDR31, MIR3064, LZTFL1, URB1-DT, NQO2, SYCP3, ATP6AP1L, IDH2, USP40, LOC100289495, CATSPERE, COG7, USP30, DYNLT2B, SLC35A1, BTBD1, HMGN3-AS1,
FAM161A, RHNO1, RBM26-AS1, RIPK1, STK17B, CCDC191, ZNF37A, RAB30-DT, RNF103, USP46-DT, NKAPD1, SRP9, PRR4, TMEM232, CENPB, GPC2, MED21, PHF21A, RAD17, MAP2K5, ATP6V1F, CIAO2A, CALCOCO1, CDS2, COX14,
NUDT4B, NSMCE3, PRKAR1A, FRA10AC1, DNAJC8, ARLN, PSENEN, PECR, DHX40, RPS27L, ZNF362, TOB1, PPP1R36, AMZ2, TNFSF4, PTPRJ, MRPL58, COX7C, OXLD1, TRAPPC2, SNORD50B, USP8, AMN1, TRIP4, CCDC146,
MRPL1, TBC1D32, IFT81, AP4M1, ARMC2, LOC654841, PIGM, PPOX, STARD5, SEPTIN4, MAFG-AS1, TUBA1B, IDH1, ZNF862, MAPK3, ZYG11B, NFYB, ARMC7, RPAP1, LOC100653247, PIGB, ACAT2, CDC42, FAM229B, GRB2,
AK8, PEX39, KIF9, SRP54-AS1, ENDOV, FAM86EP, CCDC47, RBBP8, RAPGEF2, PIH1D2, MPPE1, EMC7, INTU, CLTC, TATDN3, FAM151B, ACYP1, RPP38, LAMTOR4, SPHAR, GMDS-DT, LOC100129033, ULK1, PDIK1L, CEP135,
SCP2, NDUFA1, ZSCAN16-AS1, CEP162, EEIG2, KGD4, RTCA-AS1, SEPHS2, TAF1B, ZFP90, APOO, PDE6D, MPC2, SPATA7, CTR9, PPP1R2B, MRPL42, ACOX1, FMC1, MTERF2, ZXDB, USP46, IFT172, KDM4B, EMC9,
PDK3, CCDC148, DISP1, CNNM2, ZNF182, C10orf88, DUSP22, HDIP1, RTF1, ORC3, AGGF1, ACADSB, UQCC5, SLC25A3, CHPT1, SEC62, COMMD3, METAP2, LRTM3, ETAA1, SEC22B, METTL23, ZNF714, PBLD, CKMT2-AS1,
ZBED3, CCDC102B, CCNB2, CCDC22, CGGBP1, GBA1LP, KLHDC10, ZNF277, LAMTOR3, TP53BP1, MRPS14, DNAJC12, MTFR1L, KCTD13, CIRSR, TSPOAP1-AS1, LSM3, CCNB3, DET1, SPACA9, SPA17, ZSCAN2, CRNKL1, CEP95, DSTNP2,
RPS10P7, VESTAR, SC5D, FNDC8, IQCN, NAPB, PIGC, NDUFA13, CBR4, CNIH3, EFCAB7, SNHG21, DBI, C11orf65, PTRH2, C3orf18, METTL2A, OSCP1, CARF, RNF32-DT, CEP44, UQCRB, C20orf96, GCC2, RCC2,
SUMO2, WNK1, CBX5, RASGRF2, SERF2, ARPIN-AP3S2, NME7, CCDC30, SYAP1, JADE1, VPS29, SERF2-C15ORF63, PJVK, MSL3, SCARNA10, SIAE, DDX5, BSCL2, OSTC, SNAI3-AS1, C12orf76, MIR4453HG, ATP5MG, RAB4A, SLC18A2,
VPS35L, SMKR1, TMEM161B-DT, RBM15B, VPS37D, RPRD1A, BLTP3B, RNFT1, PET117, LOC100130856, MMADHC, CAPN3, RPL11, VPS13C, EPM2A, C17orf58, TLE6, TRAM2-AS1, RTN3, GREB1, FRY, PER1, PSMG3-AS1, FAM219B, ATP5F1C,
NAIP, DAD1, HMGCR, CFAP221, WRNIP1, SUPT4H1, SAMD13, WBP2, SARAF, IPO8, BCOR, WDR41, EMC3-AS1, FAM156A, WBP1, POLR3GL, SEM1, SMARCA5, WDR19, IFT80, CEP290, KIF2A, WDR73, RFXANK, SECISBP2L,
CLHC1, SPPL2B, PMVK, PRCP, RPL36AL, IFT88, RIBC1, RMND1, OLMALINC, USP48, BEND3P3, SEC11A, LOC653712, LTA4H, IVNS1ABP, YY1AP1, RPS6KA2, NAP1L1, HGD, NRSN2-AS1, RBM7, CTDSP2, MAGED2, OTUD1, EIF4A2,
CFAP206, PPP1R2, PAG1, TMCO1, LOC646471, PEX11A, FBXL14, CXorf38, LOC644762, MED7, ANKRD26, IQUB, RRAGB, CASTOR3P, AKAP6, RBBP7, ZNF292, NSD1, ZBED5-AS1, BBS10, TBC1D5, LOC100507217, LCA5, COMMD8, FRMD3,
TRIM23, TRDMT1, SIDT2, RIMOC1, CTPS2, NLGN2, KCTD6, COL4A3, ST20-AS1, ALKBH4, ZNF337, CFAP298, MIR4800, TCEANC, INPPL1, GP1BA, GTF2A2, BET1, IQCK, LNX1, ZNF254, KIF5B, CTSK, EVI5L, UBQLN2,
MESD, MAP2K6, ZFAND6, SAXO4, DPCD, LCA5L, C8orf44, BACE1-AS, FAM114A2, ZFX, ADAMTS13, PRELID3A, CFAP210, RPS29, TOB2P1, TRIQK, PPP1R12A, MANBA, SPIN2B, SETD9, LINC00339, UBA6, SYNC, TTC9C, CLPX,
LOC642852, CEP57L1, CDC25C, POLR2M, RWDD3, CREM, TAS2R68P, C16orf95
